Set: T3M4
Species: Homo sapiens
Database: Harmonizome dataset DepMap CRISPR Gene Dependency
Description: Pancreatic Adenocarcinoma cell line (Cancer Dependency Map)
Link: https://depmap.org/portal/cell_line/ACH-000085
Set type: cell line
Association: gene-cell line associations by sensitivity of cell line to gene knockdown
Measurement: relative cell proliferation

Genes (474):
CHST6, ZFP37, TAF1L, RAX2, CTRL, ZNF530, KLK13, ARID3C, MGP, ACKR5, GLO1, RAB11FIP3, CMYA5, MYL9, ADGRF4, FBXL7, SBF1, EPCIP, PROX2, ZNF619, KDM6B, ITGA7, GNG2, A4GALT, CHST3,
KLHDC4, DHRS7B, ACSBG1, TBC1D22B, TNIK, CNDP2, CAMTA2, KAZN, FAM3A, TNRC6B, TMEM101, TTC31, CLEC12B, BSCL2, CACNG8, SUGCT, FXYD2, TOMM6, RASSF5, DRD5, ASPSCR1, CHRNB4, LLGL2, ENTREP1, NR1H2,
TEF, WDR17, SLC5A7, CTSO, GJD4, MOB2, PRKACG, DSC2, ZNF106, SCARA5, FBXO40, POU5F2, CCR5, UNC80, PCNX2, ARRB1, GDF9, MUC17, RERGL, GPR149, GBP2, MCHR1, HOXC6, BTBD6, SLC45A1,
SCAND3, ATG14, ELFN1, OR1L6, TBX5, ZNF391, OR6C4, OR10G4, PPARA, NDN, FAM13A, NUB1, FGD5, PCDHGA7, TAS1R1, LOXL4, CLDN10, NANOS2, MELTF, RB1, CMKLR1, TTLL6, CAPN5, KCTD17, MYOM1,
OR4K17, SLC23A3, PCDHGB7, PFKFB2, IP6K3, STAT4, DHRS3, JOSD1, TRIML2, CYP2C8, IFNA14, ACSM4, HADHA, FOXD3, EDAR, LHX9, SRGAP3, SMTN, NTRK1, ZNF75D, KRTAP5-2, NUCKS1, LRCH2, TNFAIP2, DIRAS1,
CA10, ELOVL1, RNF220, MAP3K3, CFAP46, SLC35G2, IL1RAP, TAS1R2, NANOS3, TMOD1, LIPH, IL11, QSOX1, IDH3G, FBXO44, OR4X1, TMED5, FBXO31, ZNF705B, TRPC4, AJAP1, NIPAL2, ARHGAP5, GNRHR, CLRN1,
USP2, COL16A1, HLA-B, PLA2G2D, TP63, KHDRBS3, TMEM54, ZNF772, EIF2AK4, ENGASE, MAP3K20, USHBP1, DAO, PRM1, STOML1, NEO1, NFE2, C14orf180, MOG, AEBP1, ZNF638, CORO1C, LRRC31, PIGB, NAT9,
ASPHD2, ST6GALNAC6, CATSPER3, ACOD1, SLC6A5, ZNF71, ARHGAP27, CAPN2, UNKL, DPH7, ZSWIM3, WIPF2, CXCL5, TSC1, ITIH3, RAPGEFL1, AHDC1, DACT1, IFT52, ZNF439, FRY, VMO1, TEKT2, EVA1B, OR2AE1,
MUC4, TESMIN, CYFIP1, EFHC1, MRC1, MFGE8, CALHM6, RGS19, SCGB3A1, H6PD, LRRC14B, HPS1, CD69, USP19, SULT1A1, ATP9B, S100A5, DOLPP1, PNMA1, SERPINE1, OR5L2, CHRM1, FOXB2, ARHGAP9, TBX19,
BMPR1A, CKM, EIF3K, CSRP1, ERICH6, H4C3, DEFB112, LUZP2, EEIG1, ZSCAN18, PTGDR, TIMP2, GPX5, ITGB1, HOXA5, CCKBR, SOX14, ENTPD2, EPC1, HOXB8, KCTD18, UBAP1L, KRT6A, CASKIN1, CD63,
AREL1, TTC7A, DUSP13B, FCN2, IRX1, EFCAB9, AFM, OLFM4, GPR62, PIANP, GFOD2, SLC2A7, MMRN2, HOXB5, KLK6, AADACL2, UGT3A1, ZNF587, SCGB3A2, SH3BGRL3, KIAA0319L, IGIP, SETX, CPN2, POU4F1,
ANKRD54, VWF, NAA40, TRABD, SULT2B1, PLEKHG7, ZNF585A, DHCR7, SHLD2, CHL1, FLYWCH2, LAT2, HABP4, RERG, CT47B1, CTRB1, SMIM20, NID1, APC, PDK4, WIPF3, DEPDC1, ECH1, CDRT15, JUNB,
PAN2, OTOS, PDLIM4, MAP7D3, SRSF9, FUT2, HSDL1, DNAH12, PRRX2, AP4S1, VAC14, METTL24, OR51Q1, DNAJC2, NDUFA9, TRPT1, KMT2B, THBD, NAA38, BPGM, TMEM59L, P2RY10, RNF14, FIG4, NAV1,
CHD8, GSTM1, DNAH1, MACROH2A2, RAPGEF3, PROP1, BCAR1, ENSA, SESN1, KCTD21, NKX2-3, TPCN1, CXCR5, ATP11B, MYOT, LYZL6, ITGA5, SOCS5, AZIN2, UBQLNL, DDIT4, SIRT1, SETD2, TRIM9, CLEC14A,
ETNK2, MARK2, APOBEC3B, BEST2, ATAD2, CXCL6, CDH18, PRELID3A, CGA, ZNF444, GPR179, KCNQ1, PCDHB14, LMF1, FGA, PRSS50, SAMD4A, ZKSCAN8, CPA5, NKG7, IL31, GPR135, CILP2, KCNJ5, TMEM207,
BTBD10, H2AC1, VIP, MVB12A, PAM, SNPH, ZNRF4, FKRP, BBS7, OR7D4, KIR2DL4, POU6F2, CDK2AP1, SLC25A5, ENPEP, IRAG2, IL17RE, ANKRD50, ITK, FIS1, ZNF683, LELP1, ZNF212, PCDHGA12, ZNF514,
CIMAP3, GSTA2, DRC11, DEFB136, RNF208, EBAG9, PAFAH2, GSKIP, RIPOR3, WNT5A, KRTAP20-2, DNAI3, AMMECR1L, TAFA5, ZBTB26, STKLD1, WNT8A, PC, TEX12, AGBL4, PARN, RABL6, EPG5, PCDHGA5, CSNK1G2,
SYNGR1, CD7, FOXN1, LRRC75A, WDR88, RALGAPB, PCDH12, CCL25, ANGPTL4, SLC9A3, SUOX, ZBTB43, SAP130, SPATA31A3, PYGB, ZBTB7A, DEFB135, HTR7, REV3L, PGAP4, CHRNA4, KRT15, CLDN12, ARMC10, ALDH7A1,
GPR68, LSM14A, OR51M1, CRCT1, HPD, ADCYAP1R1, MIDEAS, F2R, PSKH2, C1S, CXCL13, TMEM145, LST1, LGR6, ARID1A, HAAO, GRXCR2, FMO4, SLC25A12, SLC15A1, ATF7IP2, OSCAR, CSH2, FSHB
